Organism: Mus musculus
Source: miEAA, miRWalk GO mature

microRNAs (36):
- mmu-miR-7b-5p
- mmu-miR-103-3p
- mmu-miR-758-3p
- mmu-miR-136-5p
- mmu-miR-152-3p
- mmu-miR-15a-5p
- mmu-miR-451a
- mmu-miR-425-5p
- mmu-miR-541-5p
- mmu-miR-124-3p
- mmu-miR-9-5p
- mmu-miR-24-3p
- mmu-miR-26a-5p
- mmu-let-7b-5p
- mmu-miR-223-3p
- mmu-miR-148a-3p
- mmu-miR-107-3p
- mmu-miR-17-5p
- mmu-miR-148b-3p
- mmu-miR-362-5p
- mmu-miR-340-5p
- mmu-miR-324-3p
- mmu-miR-19b-3p
- mmu-miR-297a-5p
- mmu-miR-301b-3p
- mmu-miR-122-5p
- mmu-miR-219a-5p
- mmu-miR-190a-5p
- mmu-miR-149-5p
- mmu-miR-30e-5p
- mmu-miR-155-5p
- mmu-miR-181a-5p
- mmu-miR-34b-5p
- mmu-miR-145a-5p
- mmu-miR-298-5p
- mmu-miR-150-5p

microRNA set: GO0006816 calcium ion transport
